Organism: Sus scrofa
Source: Gene Ontology annotations
Aspect: molecular function
Evidence codes: IBA biological aspect of ancestor; IEA electronic annotation

Genes annotated directly (3):
- SLC25A16 (solute carrier family 25 member 16): enables, IBA; IEA
- SLC25A42 (solute carrier family 25 member 42): enables, IEA
- SLC25A17 (solute carrier family 25 member 17): enables, IBA

GO term: coenzyme A transmembrane transporter activity
Enables the transfer of coenzyme A from one side of a membrane to the other. Coenzyme A, 3'-phosphoadenosine-(5')diphospho(4')pantatheine, is an acyl carrier in many acylation and acyl-transfer reactions in which the intermediate is a thiol ester.
Identifier: GO:0015228
Parent terms: is a organophosphate ester transmembrane transporter activity; is a nucleobase-containing compound transmembrane transporter activity; is a sulfur compound transmembrane transporter activity
